Gene set: MP_ATRIOVENTRICULAR_VALVE_STENOSIS
Species: Mus musculus
Database: MSigDB 2026.2.Mm, Mammalian Phenotype Ontology
Description: abnormal narrowing or constriction of either one or both of the atrioventricular valves
Exact source: MP:0031575

Members (5):
Hey2, Hbegf, Gja5, Cntrl, Rxra
